Set: spliceosomal snRNP complex (GO:0097525)
Species: Danio rerio
Database: FishEnrichr library GO Cellular Component 2018
Set type: genes annotated to a Gene Ontology cellular component

Genes (43):
sart3, sf3b1, snrpd3, lsm8, lsm2, txnl4b, txnl4a, snrpd2, ccdc97, htatsf1, sf3a1, si:ch211-114c17, lsm5, sf3a2, snrpd1, prpf40a, snrnp70, sf3b5, snrpd3l, lsm3, zgc:158803, lsm6, snrpf, snrpe, prpf8,
prpf31, snrpb, sf3b6, lsm4, snrpg, luc7l, phf5a, prpf39, snrnp200, lsm7, sf3b2, luc7l3, snrpa1, snrpa, prpf18, snrpc, snrpb2, cd2bp2
